Organism: Homo sapiens
Source: Human Phenotype Ontology gene annotations

Genes with this phenotype in their diseases (6):
- MC2R (melanocortin 2 receptor): glucocorticoid deficiency 1 (OMIM:202200, 1/1)
- CYP17A1 (cytochrome P450 family 17 subfamily A member 1): Congenital adrenal hyperplasia due to 17-alpha-hydroxylase deficiency (ORPHA:90793, very frequent)
- NFKB2 (nuclear factor kappa B subunit 2): immunodeficiency, common variable, 10 (OMIM:615577, 2/2)
- RBM28 (RNA binding motif protein 28): ANE syndrome (ORPHA:157954, frequent)
- TXNRD2 (thioredoxin reductase 2): glucocorticoid deficiency 5 (OMIM:617825)
- POR (cytochrome p450 oxidoreductase): Congenital adrenal hyperplasia due to cytochrome P450 oxidoreductase deficiency (ORPHA:95699, very frequent)

Phenotype: Abnormal response to ACTH stimulation test
An anomalous response to stimulation by administration of the adrenocorticotropic hormone (ACTH). ACTH stimulation normally stimulates the adrenal glands to release cortisol and adrenaline.
Identifier: HP:0031074
Synonyms: Abnormal response to adrenocorticotropic-hormone stimulation test; Abnormal response to corticotropin stimulation test
Parent terms: is a Abnormal response to endocrine stimulation test
